Organism: Arabidopsis thaliana
Source: Plant Cistrome DAP-seq (O'Malley et al. 2016) (part 1 of 2)
Assay: DAP-seq on PCR-amplified, unmethylated leaf genomic DNA
Peaks: 12290
Target rule: peak summit from 1,000 bp upstream to 200 bp downstream of the gene start

Genes with a peak near their start (3988):
3BETAHSD/D1, 3xHMG-box1, A/N-InvB, AAC1, AAC2, AAE11, AAE17, AARE, AATP1, ABCB11, ABCB26, ABCB28, ABCC11, ABCC13, ABCC3, ABCC5, ABCF2, ABCG1, ABCG12, ABCG18, ABCG21, ABCG22, ABCG23, ABCG24, ABCG25,
ABCG6, ABCG9, ABCI14, ABI1, ABO3, ABO5, ACA1, ACA10, ACA11, ACA7, ACBP1, ACBP2, ACHT3, ACHT5, ACI1, ACL, ACL5, ACLA-3, ACO2, ACS, ACS2, ACS7, ACT9, ADC2, ADF10,
ADF5, ADG1, ADR1-L2, AER, AFB4, AFP2, AFP3, AGD8, AGL103, AGL12, AGL13, AGL15, AGL18, AGL24, AGL28, AGL61, AGL62, AGL8, AGL99, AGO10, AGO3, AGP26, AGP27, AGP31, AHL18,
AHL22, AHP3, AHP4, AIG2L, AILP1, AIP2, AIR3, AIRP1, AKR4C8, ALDH10A8, ALDH10A9, ALDH2B4, ALDH6B2, ALIS1, ALL1, AMI1, AMT1;2, ANAC087, ANX1, ANX2, AP3, APC2, APK3, APL4, APO4,
APR2, APRL6, APS2, AR192, AR401, ARABIDILLO-1, ARABIDILLO-2, ARAC5, ARAC9, ARD1, AREB3, ARF10, ARF3, ARF4, ARFB1A, ARI1, ARI9, ARIA, ARK3, ARL2, ARLA1B, ARO1, ARO4, ARP1, ARR15,
ASA1, ASD2, ASP1, AT-HSFA7B, AT-HSFB2B, AT1G01320, AT1G01830, AT1G01840, AT1G02070, AT1G02074, AT1G02150, AT1G02290, AT1G02300, AT1G02470, AT1G02610, AT1G03040, AT1G03220, AT1G03280, AT1G03320, AT1G03365, AT1G03370, AT1G03440, AT1G03620, AT1G03670, AT1G03720,
AT1G03730, AT1G04000, AT1G04200, AT1G04380, AT1G04430, AT1G04500, AT1G04660, AT1G04684, AT1G04890, AT1G04990, AT1G05150, AT1G05290, AT1G05310, AT1G05320, AT1G05450, AT1G05540, AT1G05640, AT1G05675, AT1G05790, AT1G05910, AT1G05950, AT1G06020, AT1G06149, AT1G06170, AT1G06210,
AT1G06320, AT1G06340, AT1G06360, AT1G06475, AT1G06840, AT1G06890, AT1G06900, AT1G07030, AT1G07120, AT1G07160, AT1G07170, AT1G07200, AT1G07280, AT1G07300, AT1G07476, AT1G07520, AT1G07650, AT1G07680, AT1G07690, AT1G07700, AT1G07710, AT1G07850, AT1G07870, AT1G08050, AT1G08160,
AT1G08165, AT1G08315, AT1G08590, AT1G08670, AT1G08890, AT1G08940, AT1G09040, AT1G09320, AT1G09421, AT1G09460, AT1G09470, AT1G09480, AT1G09575, AT1G09710, AT1G09800, AT1G09812, AT1G09880, AT1G09980, AT1G10120, AT1G10350, AT1G10455, AT1G10610, AT1G10750, AT1G11030, AT1G11070,
AT1G11120, AT1G11185, AT1G11210, AT1G11362, AT1G11370, AT1G11380, AT1G11470, AT1G11572, AT1G11710, AT1G11820, AT1G11940, AT1G11960, AT1G11970, AT1G11990, AT1G12000, AT1G12080, AT1G12380, AT1G12490, AT1G13000, AT1G13010, AT1G13195, AT1G13200, AT1G13230, AT1G13480, AT1G13485,
AT1G13510, AT1G13605, AT1G13670, AT1G13780, AT1G13830, AT1G13920, AT1G13930, AT1G14040, AT1G14180, AT1G14200, AT1G14205, AT1G14260, AT1G14340, AT1G14455, AT1G14460, AT1G14480, AT1G14518, AT1G14686, AT1G14755, AT1G14820, AT1G14910, AT1G14970, AT1G15090, AT1G15240, AT1G15330,
AT1G15350, AT1G15420, AT1G15430, AT1G15450, AT1G15757, AT1G15970, AT1G16022, AT1G16310, AT1G16570, AT1G16630, AT1G16635, AT1G16650, AT1G16670, AT1G16680, AT1G16750, AT1G16840, AT1G17150, AT1G17340, AT1G17930, AT1G17960, AT1G18290, AT1G18720, AT1G18871, AT1G19000, AT1G19010,
AT1G19160, AT1G19170, AT1G19330, AT1G19340, AT1G19370, AT1G19430, AT1G19530, AT1G19600, AT1G19930, AT1G20360, AT1G20530, AT1G20550, AT1G20670, AT1G20680, AT1G20690, AT1G20800, AT1G20810, AT1G20925, AT1G21140, AT1G21200, AT1G21380, AT1G21475, AT1G21500, AT1G21528, AT1G21740,
AT1G21800, AT1G21835, AT1G21960, AT1G22065, AT1G22110, AT1G22230, AT1G22440, AT1G22490, AT1G22610, AT1G22970, AT1G22980, AT1G23130, AT1G23180, AT1G23200, AT1G23340, AT1G23440, AT1G23450, AT1G23880, AT1G23910, AT1G23940, AT1G24000, AT1G24095, AT1G24130, AT1G24320, AT1G24330,
AT1G25400, AT1G25500, AT1G25570, AT1G26180, AT1G26190, AT1G26320, AT1G26450, AT1G26550, AT1G26590, AT1G26790, AT1G26930, AT1G27050, AT1G27170, AT1G27180, AT1G27190, AT1G27200, AT1G27250, AT1G27260, AT1G27330, AT1G27385, AT1G27595, AT1G27660, AT1G27690, AT1G27700, AT1G27710,
AT1G27752, AT1G27900, AT1G28100, AT1G28190, AT1G28260, AT1G28305, AT1G28500, AT1G28760, AT1G28930, AT1G28940, AT1G28950, AT1G29240, AT1G29370, AT1G29380, AT1G29730, AT1G29785, AT1G29790, AT1G29800, AT1G29810, AT1G29820, AT1G29950, AT1G29951, AT1G29952, AT1G29965, AT1G30016,
AT1G30050, AT1G30250, AT1G30282, AT1G30440, AT1G30600, AT1G30780, AT1G30795, AT1G31250, AT1G31310, AT1G31440, AT1G31940, AT1G32470, AT1G32700, AT1G32860, AT1G33340, AT1G33475, AT1G33607, AT1G33680, AT1G33710, AT1G33760, AT1G33830, AT1G33900, AT1G33910, AT1G33950, AT1G34030,
AT1G34320, AT1G34420, AT1G34575, AT1G34640, AT1G35410, AT1G36070, AT1G36920, AT1G36925, AT1G36942, AT1G36970, AT1G42980, AT1G43910, AT1G44020, AT1G44120, AT1G44542, AT1G44608, AT1G44674, AT1G44740, AT1G44790, AT1G44890, AT1G44940, AT1G45010, AT1G45180, AT1G45332, AT1G45403,
AT1G47278, AT1G47370, AT1G47390, AT1G47395, AT1G47765, AT1G48160, AT1G48200, AT1G48210, AT1G48220, AT1G48400, AT1G48670, AT1G48840, AT1G49032, AT1G49230, AT1G49310, AT1G49405, AT1G49470, AT1G49560, AT1G49840, AT1G50100, AT1G50110, AT1G50120, AT1G50325, AT1G50380, AT1G50470,
AT1G50570, AT1G50603, AT1G50730, AT1G51130, AT1G51200, AT1G51300, AT1G51340, AT1G51355, AT1G51405, AT1G51480, AT1G51520, AT1G51530, AT1G51670, AT1G51730, AT1G51770, AT1G51820, AT1G51823, AT1G51970, AT1G52060, AT1G52130, AT1G52315, AT1G52342, AT1G52820, AT1G53030, AT1G53035,
AT1G53040, AT1G53060, AT1G53070, AT1G53120, AT1G53163, AT1G53325, AT1G53360, AT1G53366, AT1G53370, AT1G53380, AT1G53430, AT1G53450, AT1G53633, AT1G53705, AT1G53815, AT1G53820, AT1G54020, AT1G54095, AT1G54240, AT1G54310, AT1G54460, AT1G55170, AT1G55200, AT1G55207, AT1G55210,
AT1G55270, AT1G55360, AT1G55525, AT1G55590, AT1G55650, AT1G55690, AT1G55800, AT1G55950, AT1G56080, AT1G56085, AT1G56418, AT1G56553, AT1G56620, AT1G57610, AT1G57720, AT1G57790, AT1G57850, AT1G58060, AT1G58070, AT1G58090, AT1G58242, AT1G58400, AT1G58410, AT1G58590, AT1G58602,
AT1G59453, AT1G60230, AT1G60783, AT1G61020, AT1G61090, AT1G61097, AT1G61105, AT1G61240, AT1G61370, AT1G61575, AT1G61600, AT1G61660, AT1G61760, AT1G61840, AT1G61920, AT1G62030, AT1G62045, AT1G62085, AT1G62181, AT1G62250, AT1G62305, AT1G62310, AT1G62320, AT1G62500, AT1G62840,
AT1G62880, AT1G63070, AT1G63205, AT1G63206, AT1G63490, AT1G63510, AT1G63520, AT1G63570, AT1G63720, AT1G63730, AT1G63820, AT1G63830, AT1G63855, AT1G63960, AT1G64180, AT1G64195, AT1G64235, AT1G64290, AT1G64310, AT1G64355, AT1G64380, AT1G64610, AT1G64700, AT1G64760, AT1G64920,
AT1G65070, AT1G65160, AT1G65342, AT1G65690, AT1G65780, AT1G65810, AT1G65870, AT1G66235, AT1G66490, AT1G66610, AT1G66760, AT1G67000, AT1G67360, AT1G67590, AT1G67623, AT1G67640, AT1G67650, AT1G67660, AT1G67720, AT1G67790, AT1G67800, AT1G67880, AT1G68070, AT1G68140, AT1G68330,
AT1G68400, AT1G68430, AT1G68568, AT1G68585, AT1G68780, AT1G68935, AT1G68940, AT1G68945, AT1G69170, AT1G69290, AT1G69420, AT1G69485, AT1G69570, AT1G69572, AT1G69580, AT1G69790, AT1G69825, AT1G69890, AT1G69910, AT1G69990, AT1G70030, AT1G70110, AT1G70120, AT1G70130, AT1G70185,
AT1G70250, AT1G70390, AT1G70400, AT1G70470, AT1G70581, AT1G70630, AT1G70944, AT1G70960, AT1G70970, AT1G70985, AT1G70990, AT1G71110, AT1G71360, AT1G71420, AT1G71430, AT1G71460, AT1G71470, AT1G71695, AT1G71828, AT1G72010, AT1G72180, AT1G72230, AT1G72416, AT1G72620, AT1G72720,
AT1G72880, AT1G72950, AT1G72960, AT1G73040, AT1G73066, AT1G73325, AT1G73380, AT1G73440, AT1G73510, AT1G73660, AT1G73850, AT1G73875, AT1G73890, AT1G73900, AT1G74010, AT1G74050, AT1G74055, AT1G74150, AT1G74440, AT1G74510, AT1G74570, AT1G74580, AT1G74680, AT1G74790, AT1G75060,
AT1G75070, AT1G75170, AT1G75200, AT1G75210, AT1G75260, AT1G75295, AT1G75800, AT1G75880, AT1G75890, AT1G76070, AT1G76140, AT1G76190, AT1G76250, AT1G76290, AT1G76380, AT1G76405, AT1G76460, AT1G76470, AT1G76660, AT1G76800, AT1G76910, AT1G76994, AT1G77020, AT1G77040, AT1G77060,
AT1G77400, AT1G77460, AT1G77480, AT1G77680, AT1G77750, AT1G77830, AT1G77840, AT1G77890, AT1G77910, AT1G77932, AT1G77940, AT1G78010, AT1G78030, AT1G78110, AT1G78480, AT1G78520, AT1G78530, AT1G78820, AT1G78865, AT1G79470, AT1G79480, AT1G79640, AT1G80120, AT1G80220, AT1G80360,
AT1G80450, AT1G80510, AT1G80530, AT1G80540, AT1G80580, AT1G80620, AT1G80630, AT1G80640, AT1G80690, AT1G80810, AT1G80831, AT1G80870, AT1G80930, AT1G80940, AT2G01010, AT2G01023, AT2G01210, AT2G01220, AT2G01275, AT2G01410, AT2G01422, AT2G01780, AT2G01818, AT2G01913, AT2G01990,
AT2G02160, AT2G02400, AT2G02515, AT2G02520, AT2G02880, AT2G03250, AT2G03500, AT2G03630, AT2G03740, AT2G03770, AT2G03810, AT2G03821, AT2G03822, AT2G03933, AT2G03955, AT2G04050, AT2G04070, AT2G04090, AT2G04440, AT2G04910, AT2G05270, AT2G05294, AT2G05500, AT2G05510, AT2G05915,
AT2G06020, AT2G06420, AT2G06562, AT2G07200, AT2G07687, AT2G08986, AT2G10537, AT2G11623, AT2G11626, AT2G11890, AT2G12405, AT2G12461, AT2G13295, AT2G13450, AT2G13720, AT2G13900, AT2G14160, AT2G14270, AT2G14692, AT2G14830, AT2G15170, AT2G15240, AT2G15270, AT2G15320, AT2G15440,
AT2G15730, AT2G15760, AT2G15900, AT2G16005, AT2G16018, AT2G16019, AT2G16020, AT2G16200, AT2G16230, AT2G16240, AT2G16245, AT2G16594, AT2G16880, AT2G16881, AT2G17036, AT2G17140, AT2G17650, AT2G17670, AT2G17760, AT2G17880, AT2G18070, AT2G18180, AT2G18400, AT2G18590, AT2G18670,
AT2G18740, AT2G18750, AT2G18780, AT2G18920, AT2G18930, AT2G19060, AT2G19210, AT2G19350, AT2G19420, AT2G19440, AT2G19540, AT2G19660, AT2G19700, AT2G19710, AT2G19790, AT2G19850, AT2G20060, AT2G20100, AT2G20320, AT2G20613, AT2G20721, AT2G20722, AT2G20723, AT2G20760, AT2G20805,
AT2G21080, AT2G21130, AT2G21160, AT2G21195, AT2G21210, AT2G21670, AT2G21680, AT2G21860, AT2G22145, AT2G22160, AT2G22345, AT2G22482, AT2G22520, AT2G22600, AT2G22730, AT2G22900, AT2G22941, AT2G22942, AT2G23040, AT2G23321, AT2G23360, AT2G23440, AT2G23450, AT2G23520, AT2G23680,
AT2G23700, AT2G23780, AT2G23790, AT2G24230, AT2G24300, AT2G24310, AT2G24470, AT2G24480, AT2G24700, AT2G24755, AT2G25130, AT2G25220, AT2G25250, AT2G25270, AT2G25460, AT2G25482, AT2G25565, AT2G25590, AT2G25605, AT2G25690, AT2G25790, AT2G25830, AT2G26030, AT2G26160, AT2G26380,
AT2G26440, AT2G26600, AT2G26860, AT2G27080, AT2G27090, AT2G27130, AT2G27140, AT2G27228, AT2G27310, AT2G27340, AT2G27389, AT2G27402, AT2G27500, AT2G27610, AT2G27680, AT2G27730, AT2G27740, AT2G28140, AT2G28270, AT2G28310, AT2G28315, AT2G28320, AT2G28410, AT2G28480, AT2G28580,
AT2G28590, AT2G28660, AT2G28770, AT2G28870, AT2G29250, AT2G29620, AT2G29810, AT2G29995, AT2G30050, AT2G30350, AT2G30362, AT2G30460, AT2G30505, AT2G30620, AT2G30650, AT2G30710, AT2G30940, AT2G30960, AT2G31210, AT2G31390, AT2G31540, AT2G31800, AT2G31810, AT2G31820, AT2G31920,
AT2G31930, AT2G31940, AT2G32000, AT2G32060, AT2G32110, AT2G32190, AT2G32210, AT2G32240, AT2G32275, AT2G32280, AT2G32310, AT2G32487, AT2G32520, AT2G32710, AT2G32820, AT2G32850, AT2G33260, AT2G33400, AT2G33520, AT2G33660, AT2G33930, AT2G33940, AT2G34040, AT2G34080, AT2G34186,
AT2G34190, AT2G34200, AT2G34240, AT2G34290, AT2G34310, AT2G34380, AT2G34400, AT2G34510, AT2G34540, AT2G34670, AT2G34890, AT2G34950, AT2G35170, AT2G35360, AT2G35390, AT2G35540, AT2G35733, AT2G35736, AT2G35820, AT2G35880, AT2G36325, AT2G36340, AT2G36410, AT2G36500, AT2G36520,
AT2G36570, AT2G36835, AT2G37050, AT2G37100, AT2G37150, AT2G37160, AT2G37420, AT2G37435, AT2G37600, AT2G37700, AT2G37780, AT2G37900, AT2G37910, AT2G37930, AT2G38150, AT2G38250, AT2G38410, AT2G38420, AT2G38510, AT2G38610, AT2G38830, AT2G38920, AT2G38970, AT2G38995, AT2G39280,
AT2G39320, AT2G39710, AT2G39790, AT2G39851, AT2G39860, AT2G39950, AT2G40110, AT2G40120, AT2G40230, AT2G40233, AT2G40260, AT2G40400, AT2G40480, AT2G40650, AT2G40710, AT2G40711, AT2G40720, AT2G40780, AT2G40820, AT2G40910, AT2G41020, AT2G41170, AT2G41330, AT2G41550, AT2G41640,
AT2G41800, AT2G41835, AT2G42040, AT2G42080, AT2G42100, AT2G42320, AT2G42360, AT2G42560, AT2G42730, AT2G42900, AT2G42970, AT2G42975, AT2G43120, AT2G43160, AT2G43420, AT2G43440, AT2G43445, AT2G43500, AT2G43760, AT2G43795, AT2G43945, AT2G44000, AT2G44040, AT2G44130, AT2G44360,
AT2G44600, AT2G44670, AT2G44760, AT2G44800, AT2G45100, AT2G45300, AT2G45340, AT2G45460, AT2G45590, AT2G45600, AT2G45850, AT2G46200, AT2G46380, AT2G46550, AT2G46630, AT2G46890, AT2G47250, AT2G47390, AT2G47960, AT2G48020, AT2G48090, AT2G48100, AT3G01060, AT3G01175, AT3G01310,
AT3G01350, AT3G01430, AT3G01435, AT3G01450, AT3G01490, AT3G01572, AT3G01710, AT3G01720, AT3G01730, AT3G01750, AT3G01810, AT3G01870, AT3G01960, AT3G02220, AT3G02270, AT3G02290, AT3G02300, AT3G02360, AT3G02490, AT3G02760, AT3G02770, AT3G02880, AT3G02910, AT3G03000, AT3G03270,
AT3G03570, AT3G03700, AT3G03770, AT3G04350, AT3G04590, AT3G04600, AT3G04700, AT3G04855, AT3G04960, AT3G05230, AT3G05327, AT3G05450, AT3G05460, AT3G05570, AT3G05600, AT3G05602, AT3G05725, AT3G05755, AT3G05770, AT3G06019, AT3G06090, AT3G06130, AT3G06142, AT3G06145, AT3G06150,
AT3G06210, AT3G06390, AT3G06455, AT3G06620, AT3G06770, AT3G06778, AT3G06880, AT3G06890, AT3G07180, AT3G07270, AT3G07290, AT3G07320, AT3G07500, AT3G07510, AT3G07540, AT3G07568, AT3G07690, AT3G07790, AT3G07810, AT3G07930, AT3G08570, AT3G08610, AT3G08620, AT3G08650, AT3G08762,
AT3G08943, AT3G08947, AT3G09010, AT3G09800, AT3G09870, AT3G09970, AT3G10015, AT3G10035, AT3G10120, AT3G10320, AT3G10330, AT3G10760, AT3G10770, AT3G10780, AT3G10880, AT3G10930, AT3G11210, AT3G11230, AT3G11770, AT3G11773, AT3G11830, AT3G11860, AT3G11880, AT3G11930, AT3G12730,
AT3G12840, AT3G12915, AT3G13000, AT3G13180, AT3G13190, AT3G13430, AT3G13525, AT3G13594, AT3G13630, AT3G13680, AT3G13760, AT3G13770, AT3G13800, AT3G13820, AT3G13845, AT3G13900, AT3G13910, AT3G13930, AT3G13990, AT3G14075, AT3G14170, AT3G14250, AT3G14260, AT3G14410, AT3G14730,
AT3G14780, AT3G14840, AT3G14860, AT3G15090, AT3G15260, AT3G15351, AT3G15356, AT3G15357, AT3G15395, AT3G15420, AT3G15430, AT3G15490, AT3G15604, AT3G15690, AT3G16010, AT3G16020, AT3G16070, AT3G16220, AT3G16280, AT3G16330, AT3G16530, AT3G16660, AT3G16800, AT3G16880, AT3G16940,
AT3G16970, AT3G17080, AT3G17155, AT3G17190, AT3G17270, AT3G17350, AT3G17400, AT3G17490, AT3G17500, AT3G17550, AT3G17560, AT3G17740, AT3G17750, AT3G17890, AT3G17920, AT3G17940, AT3G17950, AT3G18420, AT3G18450, AT3G18500, AT3G18640, AT3G18700, AT3G18773, AT3G18900, AT3G18930,
AT3G19030, AT3G19035, AT3G19085, AT3G19100, AT3G19320, AT3G19330, AT3G19500, AT3G19680, AT3G19790, AT3G19800, AT3G20200, AT3G20220, AT3G20380, AT3G20430, AT3G20490, AT3G20557, AT3G20730, AT3G20760, AT3G20898, AT3G20920, AT3G20930, AT3G20966, AT3G21080, AT3G21100, AT3G21140,
AT3G21360, AT3G21390, AT3G21540, AT3G21600, AT3G21710, AT3G22022, AT3G22070, AT3G22100, AT3G22142, AT3G22270, AT3G22520, AT3G22530, AT3G22580, AT3G22600, AT3G22620, AT3G22670, AT3G22710, AT3G22850, AT3G22940, AT3G23172, AT3G23190, AT3G23200, AT3G23300, AT3G23390, AT3G23420,
AT3G23740, AT3G23955, AT3G23960, AT3G24250, AT3G24420, AT3G24480, AT3G24535, AT3G25030, AT3G25130, AT3G25150, AT3G25190, AT3G25200, AT3G25233, AT3G25240, AT3G25597, AT3G25610, AT3G25727, AT3G25790, AT3G26040, AT3G26147, AT3G26430, AT3G26450, AT3G26747, AT3G26750, AT3G26760,
AT3G26934, AT3G26935, AT3G27027, AT3G27040, AT3G27230, AT3G27330, AT3G27340, AT3G27400, AT3G27416, AT3G27420, AT3G27700, AT3G27809, AT3G27835, AT3G27884, AT3G28310, AT3G28540, AT3G28550, AT3G28580, AT3G28620, AT3G28715, AT3G28925, AT3G28958, AT3G29034, AT3G29050, AT3G29130,
AT3G29240, AT3G29255, AT3G29280, AT3G29431, AT3G29633, AT3G29680, AT3G30230, AT3G30280, AT3G30345, AT3G30391, AT3G30805, AT3G32036, AT3G32160, AT3G33528, AT3G33530, AT3G41761, AT3G41979, AT3G42130, AT3G42660, AT3G42728, AT3G42850, AT3G43150, AT3G43430, AT3G43431, AT3G43490,
AT3G43580, AT3G43610, AT3G44160, AT3G44171, AT3G44280, AT3G44440, AT3G44800, AT3G44820, AT3G44830, AT3G44955, AT3G44960, AT3G45210, AT3G45230, AT3G45248, AT3G45275, AT3G45285, AT3G45390, AT3G45400, AT3G45525, AT3G45555, AT3G45810, AT3G45820, AT3G46190, AT3G46220, AT3G46240,
AT3G46300, AT3G46600, AT3G46690, AT3G46700, AT3G46720, AT3G46800, AT3G46875, AT3G46880, AT3G46910, AT3G46990, AT3G47120, AT3G47130, AT3G47150, AT3G47160, AT3G47200, AT3G47210, AT3G47400, AT3G47800, AT3G47910, AT3G48060, AT3G48131, AT3G48180, AT3G48200, AT3G48275, AT3G48440,
AT3G48480, AT3G48540, AT3G48550, AT3G48880, AT3G48970, AT3G48980, AT3G49020, AT3G49115, AT3G49142, AT3G49150, AT3G49540, AT3G49650, AT3G49820, AT3G49890, AT3G49930, AT3G49950, AT3G49960, AT3G49990, AT3G50020, AT3G50030, AT3G50050, AT3G50120, AT3G50200, AT3G50350, AT3G50380,
AT3G50390, AT3G50650, AT3G50710, AT3G50780, AT3G50800, AT3G50808, AT3G50910, AT3G51075, AT3G51130, AT3G51230, AT3G51265, AT3G51270, AT3G51290, AT3G51500, AT3G51710, AT3G51720, AT3G51870, AT3G52260, AT3G52480, AT3G52520, AT3G52530, AT3G52535, AT3G52580, AT3G52748, AT3G52900,
AT3G53170, AT3G53190, AT3G53560, AT3G53820, AT3G53950, AT3G54080, AT3G54120, AT3G54270, AT3G54290, AT3G54390, AT3G54400, AT3G54410, AT3G54550, AT3G54570, AT3G54625, AT3G54760, AT3G54780, AT3G55080, AT3G55240, AT3G55350, AT3G55430, AT3G55890, AT3G56230, AT3G56310, AT3G56408,
AT3G56480, AT3G56580, AT3G56730, AT3G56760, AT3G57070, AT3G57072, AT3G57120, AT3G57157, AT3G57200, AT3G57400, AT3G57450, AT3G57460, AT3G57590, AT3G57710, AT3G57720, AT3G57780, AT3G57830, AT3G57930, AT3G57940, AT3G57950, AT3G57965, AT3G57990, AT3G58080, AT3G58210, AT3G58240,
AT3G58290, AT3G58310, AT3G58320, AT3G58370, AT3G58420, AT3G58720, AT3G58730, AT3G58770, AT3G58880, AT3G58890, AT3G59020, AT3G59150, AT3G59230, AT3G59340, AT3G59350, AT3G59440, AT3G59540, AT3G59570, AT3G59580, AT3G59660, AT3G59670, AT3G59680, AT3G59740, AT3G59926, AT3G60075,
AT3G60080, AT3G60320, AT3G60450, AT3G60520, AT3G60680, AT3G60690, AT3G60961, AT3G61198, AT3G61390, AT3G61670, AT3G61723, AT3G61790, AT3G61820, AT3G61825, AT3G61947, AT3G61950, AT3G61962, AT3G62010, AT3G62040, AT3G62270, AT3G62422, AT3G62530, AT3G62590, AT3G62870, AT3G62930,
AT3G62960, AT3G62970, AT3G63020, AT3G63070, AT3G63240, AT3G63340, AT3G63450, AT3G63480, AT3G66652, AT4G00130, AT4G00232, AT4G00234, AT4G00250, AT4G00270, AT4G00305, AT4G00320, AT4G00880, AT4G00893, AT4G00895, AT4G00910, AT4G00940, AT4G00980, AT4G00985, AT4G01130, AT4G01455,
AT4G01460, AT4G01593, AT4G01600, AT4G01650, AT4G01925, AT4G02200, AT4G02610, AT4G02620, AT4G02630, AT4G02660, AT4G02800, AT4G02860, AT4G03010, AT4G03020, AT4G03140, AT4G03440, AT4G03443, AT4G03635, AT4G04180, AT4G04200, AT4G04315, AT4G04320, AT4G04460, AT4G04601, AT4G04650,
AT4G04670, AT4G04730, AT4G04972, AT4G04985, AT4G05018, AT4G05060, AT4G05260, AT4G05497, AT4G06490, AT4G06744, AT4G08039, AT4G08160, AT4G08170, AT4G08176, AT4G08730, AT4G08740, AT4G08967, AT4G08990, AT4G09040, AT4G09130, AT4G09160, AT4G09462, AT4G09500, AT4G09640, AT4G09660,
AT4G09880, AT4G09930, AT4G09950, AT4G09965, AT4G09970, AT4G10390, AT4G10490, AT4G10520, AT4G10550, AT4G10630, AT4G10650, AT4G10740, AT4G10750, AT4G10940, AT4G11160, AT4G11270, AT4G11410, AT4G11550, AT4G11670, AT4G11750, AT4G11860, AT4G11910, AT4G11950, AT4G12140, AT4G12490,
AT4G12735, AT4G12820, AT4G12830, AT4G12840, AT4G12850, AT4G12950, AT4G13030, AT4G13261, AT4G13266, AT4G13330, AT4G13450, AT4G13505, AT4G13550, AT4G13590, AT4G13600, AT4G13710, AT4G13990, AT4G14020, AT4G14090, AT4G14096, AT4G14165, AT4G14226, AT4G14250, AT4G14342, AT4G14380,
AT4G14385, AT4G14390, AT4G14403, AT4G14548, AT4G14615, AT4G14820, AT4G15053, AT4G15640, AT4G15650, AT4G15660, AT4G15670, AT4G15680, AT4G15690, AT4G15990, AT4G16000, AT4G16030, AT4G16050, AT4G16080, AT4G16090, AT4G16140, AT4G16355, AT4G16447, AT4G16695, AT4G16748, AT4G16807

Regulon: AT3G12130 binding targets
Family: C3H
Product: KH domain-containing protein / zinc finger (CCCH type) family protein
GEO sample: GSM1925258
